Set: hsa-miR-4304
Species: Homo sapiens
Database: Enrichr library TargetScan microRNA 2017
Set type: predicted targets of a microRNA
Resource: http://www.targetscan.org/

Genes (487):
ABCA2, ACACB, ACOT13, ACP3, ACTR8, ACVR1, ADAM30, ADAP1, ADCY1, AGPAT3, AHNAK, AKAP17A, ANKH, ANKRD11, ANKRD33B, ANP32E, AP1G1, AP3S2, ARHGAP17, ARHGAP19, ARHGEF11, ARID5B, ARPIN-AP3S2, ARSD, ASAP1,
ASPNAT, ATAD3C, ATCAY, ATG2B, ATG4B, ATOX1, ATP2B3, ATP6V0A2, ATP8B2, ATP9A, AVL9, B4GALT7, BACC1, BCDIN3D, BCL7A, BCL9, BDH1, BECN1, BEND4, BMERB1, BPNT2, BRWD1, C19orf12, C19orf25, C1orf116,
C2orf72, C4orf46, C6orf89, CACNB4, CALM3, CALN1, CASKIN1, CASP14, CASZ1, CAVIN2, CD24, CDS2, CEACAM5, CENPO, CEP19, CFAP20, CFAP410, CFAP65, CFLAR, CHCHD7, CHERP, CHMP1B, CHRNA4, CKAP5, CLASP1,
CLEC1A, CLEC4G, CLIC5, CLN3, CLPB, CNP, CNTN4, COL12A1, COL1A1, COLGALT1, COPS8, COX19, CRMP1, CRTC3, CSF1, CSNK1G3, CTDSP2, CTRL, CTXN1, CYRIA, CYSRT1, DCANP1, DCDC2, DCSTAMP, DCXR,
DDX3X, DENND5A, DEXI, DGCR2, DGKE, DGKZ, DHH, DHX37, DIDO1, DISP3, DLAT, DLL3, DMRTA2, DNAJB12, DNAJB2, DNAJC7, DPY19L4, DPYSL2, DRAXIN, DTX4, DYNC1LI2, EAF1, EFHD2, ELAPOR2, ELF4,
EMC10, ENG, ENGASE, EPG5, EPHX3, EPN2, ERAS, ESPN, ESR2, ESRP2, ETS1, EXTL3, EZR, FADS1, FAM241B, FHIP2B, FKBP5, FLT4, FLYWCH1, FOXJ1, FOXK1, FOXL2, FOXN3, FOXN4, FOXP1,
FSTL1, FUNDC2, FURIN, FXR1, GAS7, GCA, GCSAM, GDE1, GEMIN7, GEMIN8, GET4, GMPPA, GOSR1, GPR83, GPSM1, GREB1, GRIK2, GRIK3, GRIN2A, GRIP2, HDLBP, HEY2, HFE, HOXA3, HOXC9,
HPCAL1, HSPB8, HTR4, HTT, HUWE1, ICA1, ICMT, IL18, IL5RA, INCA1, INPP5A, INSR, INTS15, INTS7, IPPK, IQGAP3, ITPKA, JAG2, JPH2, KAT6B, KAZN, KBTBD11, KCNE1, KCNRG, KCNS1,
KCTD5, KEAP1, KHSRP, KIAA0930, KIAA1328, KIF3B, KLF6, KLHL12, KLLN, KSR2, KY, LCMT1, LDB2, LENG8, LIFR, LINC02693, LMBR1, LRRC15, LRRC25, LRRC27, LSAMP, MAP4K4, MAPK4, MAPK6, MARVELD1,
MAU2, MBOAT7, MCTP2, MDFIC, MECP2, MED14, MEFV, MEOX2, MESD, MFNG, MGAT5B, MOCS1, MPZL1, MRPL57, MRTFB, MS4A1, MTA1, MTR, MTRNR2L8, MVD, MYLK4, MYO5A, MYO5B, MYO5C, N4BP1,
NANOS1, NAP1L4, NBPF11, NBPF14, NBPF15, NBPF3, NCALD, NCOA1, NCS1, NEBL, NEFH, NELFB, NKD1, NR4A3, NRAS, NRBP2, NTN1, NTRK2, OLIG3, OSMR, P2RY8, PAICS, PARM1, PARS2, PAX3,
PCARE, PDCL3, PDIA6, PDK3, PDP1, PDPN, PDZK1IP1, PIK3R3, PIP4K2B, PIP5K1C, PITPNM2, PKIG, PLA2G12A, PLAC4, PLCL2, PLEKHA6, PLXDC1, PMEPA1, PNCK, POFUT1, POLDIP3, POP1, POPDC2, PPARA, PPARD,
PPARGC1A, PPP1R9A, PPP3CB, PPP4R3B, PRKCB, PRR35, PRRT3, PRXL2B, PSAP, PSMD1, PTAR1, PTCD2, PTGR3, PTPA, PTPN1, PUS1, PUS10, PYGB, RAB11FIP1, RAB11FIP4, RAB27A, RAB36, RAB3B, RALGAPA2, RALGAPB,
RASAL2, RASGEF1C, RBFOX1, RBFOX2, RBM15B, RGS7BP, RHOU, RHOXF1, RNF114, RNF144A, RNF144B, RNF152, RNF185, RNF24, RNF34, RPA1, RPS23, RRM2, S1PR3, SAPCD2, SCARA3, SCFD2, SCML4, SCN8A, SCRN1,
SELENOI, SEMA3G, SEPTIN4, SEPTIN6, SERPINB13, SERPINB5, SERTAD3, SGCB, SIPA1L3, SIRT2, SLC10A7, SLC12A7, SLC22A3, SLC23A3, SLC26A1, SLC2A1, SLC2A10, SLC2A3, SLC35B4, SLC35D1, SLC37A2, SLC39A13, SLC44A2, SLC4A7, SLC4A8,
SLC6A12, SLFN11, SMAGP, SMARCA5, SMG1, SMIM7, SMYD2, SNPH, SNX18, SNX8, SOCS4, SOX2, SOX4, SPATA13, SPECC1L, SPG7, SPHKAP, SPIRE1, SPRN, SPSB1, SPTLC2, SRCIN1, SRSF6, SSH1, SSTR5,
ST6GALNAC4, STC2, STEAP3, STK17A, STX1B, STX6, STXBP4, SUMO3, SURF2, SURF4, SWAP70, SYNM, SYT11, TANGO2, TBC1D14, TBC1D15, TBC1D16, TBC1D22A, TBC1D22B, TBC1D30, TBL1X, TCF7L2, TCP10L, TEAD1, TECPR2,
TENM1, TENT5B, TFDP2, TIMP3, TMED10, TMEM120B, TMEM161A, TMEM52B, TNRC6C, TOLLIP, TOR1AIP2, TPD52L2, TRAF3, TRAPPC10, TRAPPC3, TRIM37, TSC1, TSPAN3, TSPYL5, TTC23, TTLL4, TXNIP, TYMS, UBE3B, UBXN10,
USH2A, USP12, USP40, USP47, UXS1, VAX1, VHL, VOPP1, VPS37B, VPS39, VSTM4, WASF2, WDFY1, WDR38, WDR5, WIPI2, WNT7B, WWP2, XPNPEP3, XPOT, YOD1, YWHAH-AS1, ZDHHC3, ZGLP1, ZHX3,
ZIC4, ZIC5, ZNF135, ZNF25, ZNF276, ZNF532, ZNF664, ZNF674, ZNF695, ZNF79, ZSCAN2, ZYG11A
